anthranilate synthase activity
Nakaseomyces glabratus CBS 138, Gene Ontology annotations

Catalysis of the reaction: chorismate + L-glutamine = anthranilate + pyruvate + L-glutamate.

Identifier: GO:0004049
Parent terms: is a oxo-acid-lyase activity
Aspect: molecular function
Evidence codes: IEA electronic annotation

Genes annotated directly (1):
- CAGL0F00253g: enables, IEA
